Organism: Danio rerio
Source: Alliance of Genome Resources disease annotations
Evidence codes: IEA electronic annotation

Associated genes (1):
- ccdc39 (coiled-coil domain 39 molecular ruler complex subunit): implicated via orthology, IEA based on CCDC39 (Hsa), Ccdc39 (Mmu)

Disease: primary ciliary dyskinesia 14
A primary ciliary dyskinesia that is characterized by autosomal recessive inheritance with inner dynein arm defect and axonemal disorganization, chronic upper and lower airway infections, and has material basis in homozygous or compound heterozygous mutation in the CCDC39 gene on chromosome 3q26.
Identifier: DOID:0110598
Synonyms: CILD14; primary ciliary dyskinesia 14, with or without situs inversus
Parent terms: is a primary ciliary dyskinesia
